Organism: Homo sapiens
Source: miEAA, GO Annotations indirect mature

microRNAs (12):
- hsa-miR-24-3p
- hsa-miR-34c-5p
- hsa-miR-30b-5p
- hsa-miR-26b-5p
- hsa-miR-34a-5p
- hsa-miR-29a-3p
- hsa-miR-9-5p
- hsa-miR-25-3p
- hsa-miR-29b-3p
- hsa-miR-767-5p
- hsa-miR-224-5p
- hsa-miR-29c-3p

microRNA set: platelet-derived growth factor beta-receptor activity (GO:0005019)
